Phenotype: Anxiety (part 1 of 2)
Species: Homo sapiens
Database: Human Phenotype Ontology gene annotations
Description: Intense feelings of nervousness, tension, or panic often arise in response to interpersonal stresses. There is worry about the negative effects of past unpleasant experiences and future negative possibilities. Individuals may feel fearful, apprehensive, or threatened by uncertainty, and they may also have fears of falling apart or losing control.
Identifier: HP:0000739
Synonyms: Anxiousness; Excessive, persistent worry and fear
Parent terms: is a Maladaptive fear-related cognitions
Child terms with annotated genes: Episodic paroxysmal anxiety (17); Panic attack (55); Separation insecurity (1); Social anxiety (1)

Genes with this phenotype in their diseases (501):
- ABCC9: intellectual disability and myopathy syndrome (OMIM:619719, 4/4)
- ACSL4: intellectual developmental disorder, X-linked 63 (OMIM:300387, 2/8)
- ADCY5: dyskinesia with orofacial involvement, autosomal dominant (OMIM:606703); neurodevelopmental disorder with hyperkinetic movements and dyskinesia (OMIM:619651, 3/3)
- ADGRV1: Genetic epilepsy with febrile seizure plus (ORPHA:36387, very rare); Usher syndrome type 2 (ORPHA:231178, occasional)
- ADNP: Helsmoortel-Van der Aa syndrome (ORPHA:404448, frequent); ADNP-related multiple congenital anomalies - intellectual disability - autism spectrum disorder (OMIM:615873, 3/10)
- AGO1: neurodevelopmental disorder with language delay and behavioral abnormalities, with or without seizures (OMIM:620292, 7/8)
- AHDC1: AHDC1-related intellectual disability - obstructive sleep apnea - mild dysmorphism syndrome (OMIM:615829, 5/7)
- AIP: Acromegaly (ORPHA:963, frequent)
- ALAD: Porphyria due to ALA dehydratase deficiency (ORPHA:100924, occasional)
- ALDH4A1: Hyperprolinemia type 2 (ORPHA:79101, occasional)
- ALDH5A1: succinic semialdehyde dehydrogenase deficiency (OMIM:271980)
- ALG14: (OMIM:619031, 2/2)
- ANG: Amyotrophic lateral sclerosis (ORPHA:803, frequent)
- ANXA11 (annexin A11): Amyotrophic lateral sclerosis (ORPHA:803, frequent)
- AP1G1: Usmani-Riazuddin syndrome, autosomal dominant (OMIM:619467, 1/8)
- APC2: Sotos syndrome (ORPHA:821, occasional)
- AR: Complete androgen insensitivity syndrome (ORPHA:99429, frequent); Non-syndromic posterior hypospadias (ORPHA:95706, occasional)
- ARHGEF15: brain small vessel disease 5 with osteoporosis (OMIM:621331, 1/1)
- ARID2: Coffin-Siris syndrome 6 (OMIM:617808, 1/4)
- ARL6: Bardet-Biedl syndrome (ORPHA:110, occasional)
- ARSG: Usher syndrome type 3 (ORPHA:231183, occasional)
- ARVCF: 22q11.2 deletion syndrome (ORPHA:567, frequent)
- ASCC3: intellectual developmental disorder, autosomal recessive 81 (OMIM:620700, 2/9)
- ASH1L (ASH1 like histone lysine methyltransferase): intellectual developmental disorder, autosomal dominant 52 (OMIM:617796, 1/1)
- ATM: Familial colorectal cancer Type X (ORPHA:440437, frequent)
- ATP1A3: dystonia 12 (OMIM:128235); Rapid-onset dystonia-parkinsonism (ORPHA:71517, occasional)
- ATP7B (ATPase copper transporting beta): Wilson disease (ORPHA:905, occasional)
- ATXN2: Amyotrophic lateral sclerosis (ORPHA:803, frequent)
- BAZ1B: Williams syndrome (ORPHA:904, very frequent)
- BBIP1: Bardet-Biedl syndrome (ORPHA:110, occasional)
- BBS1: Bardet-Biedl syndrome (ORPHA:110, occasional)
- BBS10: Bardet-Biedl syndrome (ORPHA:110, occasional)
- BBS12: Bardet-Biedl syndrome (ORPHA:110, occasional)
- BBS2: Bardet-Biedl syndrome (ORPHA:110, occasional)
- BBS4: Bardet-Biedl syndrome (ORPHA:110, occasional)
- BBS5: Bardet-Biedl syndrome (ORPHA:110, occasional)
- BBS7: Bardet-Biedl syndrome (ORPHA:110, occasional)
- BBS9: Bardet-Biedl syndrome (ORPHA:110, occasional)
- BCL11B: intellectual developmental disorder with speech delay, dysmorphic facies, and t-cell abnormalities (OMIM:618092, 2/12)
- BMPR1A: Familial colorectal cancer Type X (ORPHA:440437, frequent)
- BPTF: 17q24.2 microdeletion syndrome (ORPHA:529962, frequent)
- BRCA2: Familial colorectal cancer Type X (ORPHA:440437, frequent)
- BRD4: Cornelia de Lange syndrome (ORPHA:199, frequent)
- BUD23: Williams syndrome (ORPHA:904, very frequent)
- C1R: Periodontal Ehlers-Danlos syndrome (ORPHA:75392, frequent)
- C1S: Periodontal Ehlers-Danlos syndrome (ORPHA:75392, frequent)
- CABP4: Sleep-related hypermotor epilepsy (ORPHA:98784, occasional)
- CACHD1: Davis-Wells syndrome (OMIM:621566, 2/2)
- CACNA1A: migraine, familial hemiplegic, 1 (OMIM:141500)
- CACNA1H: Childhood absence epilepsy (ORPHA:64280, occasional)
- CAPRIN1: neurodevelopmental disorder with language impairment, autism, and attention deficit-hyperactivity disorder (OMIM:620782, 1/12)
- CASR: Autosomal dominant hypocalcemia (ORPHA:428, very frequent)
- CBS: Homocystinuria due to cystathionine beta-synthase deficiency (ORPHA:394, occasional)
- CCND1: Von Hippel-Lindau disease (ORPHA:892, occasional)
- CCNF: Amyotrophic lateral sclerosis (ORPHA:803, frequent)
- CDC42BPB: Chilton-Okur-Chung neurodevelopmental syndrome (OMIM:619841, 3/14)
- CDH2: agenesis of corpus callosum, cardiac, ocular, and genital syndrome (OMIM:618929, 2/8)
- CDH23: Usher syndrome type 1 (ORPHA:231169, occasional)
- CDKN2A: Adrenocortical carcinoma (ORPHA:1501, frequent)
- CDON: Midline interhemispheric variant of holoprosencephaly (ORPHA:93926, frequent); Lobar holoprosencephaly (ORPHA:93924, frequent); Alobar holoprosencephaly (ORPHA:93925, frequent); 1 more
- CEACAM3: Cystic fibrosis (ORPHA:586, occasional)
- CEACAM6 (CEA cell adhesion molecule 6): Cystic fibrosis (ORPHA:586, occasional)
- CEP19: Bardet-Biedl syndrome (ORPHA:110, occasional)
- CEP290 (centrosomal protein 290): Bardet-Biedl syndrome (ORPHA:110, occasional)
- CEP78: Usher syndrome type 3 (ORPHA:231183, occasional)
- CFAP410: Amyotrophic lateral sclerosis (ORPHA:803, frequent)
- CFAP418: Bardet-Biedl syndrome (ORPHA:110, occasional)
- CFTR: Cystic fibrosis (ORPHA:586, occasional)
- CHCHD10: Amyotrophic lateral sclerosis (ORPHA:803, frequent)
- CHD7 (chromodomain helicase DNA binding protein 7): Normosmic congenital hypogonadotropic hypogonadism (ORPHA:432, frequent)
- CHD8: intellectual developmental disorder with autism and macrocephaly (OMIM:615032, 11/30)
- CHEK2: Familial colorectal cancer Type X (ORPHA:440437, frequent)
- CHMP2B: Progressive non-fluent aphasia (ORPHA:100070, frequent); Amyotrophic lateral sclerosis (ORPHA:803, frequent)
- CHRNA2: Sleep-related hypermotor epilepsy (ORPHA:98784, occasional)
- CHRNA4: Sleep-related hypermotor epilepsy (ORPHA:98784, occasional)
- CHRNB2 (cholinergic receptor nicotinic beta 2 subunit): Sleep-related hypermotor epilepsy (ORPHA:98784, occasional)
- CIC: intellectual developmental disorder, autosomal dominant 45 (OMIM:617600, 1/5)
- CLCA4: Cystic fibrosis (ORPHA:586, occasional)
- CLCN3: neurodevelopmental disorder with hypotonia and brain abnormalities (OMIM:619512, 3/9)
- CLCN4: CLCN4-related X-linked intellectual disability syndrome (ORPHA:485350, occasional); intellectual disability, X-linked 49 (OMIM:300114)
- CLIP2 (CAP-Gly domain containing linker protein 2): Williams syndrome (ORPHA:904, very frequent)
- CLN3: neuronal ceroid lipofuscinosis 3 (OMIM:204200)
- CLRN1: Usher syndrome type 3 (ORPHA:231183, occasional)
- CLTRN: Hartnup disease (ORPHA:2116, very frequent)
- CMPK2: Bilateral striopallidodentate calcinosis (ORPHA:1980, frequent)
- COL7A1: Autosomal recessive generalized dystrophic epidermolysis bullosa, severe form (ORPHA:79408, frequent); Autosomal recessive generalized dystrophic epidermolysis bullosa, intermediate form (ORPHA:89842, occasional)
- COMT: 22q11.2 deletion syndrome (ORPHA:567, frequent)
- COQ2: Multiple system atrophy, parkinsonian type (ORPHA:98933, frequent); Multiple system atrophy, cerebellar type (ORPHA:227510, frequent)
- CPA6: Genetic epilepsy with febrile seizure plus (ORPHA:36387, very rare)
- CPOX: hereditary coproporphyria (OMIM:121300)
- CRH: Sleep-related hypermotor epilepsy (ORPHA:98784, occasional)
- CRIPTO: Midline interhemispheric variant of holoprosencephaly (ORPHA:93926, frequent); Lobar holoprosencephaly (ORPHA:93924, frequent); Alobar holoprosencephaly (ORPHA:93925, frequent); 1 more
- CST3 (cystatin C): autosomal dominant adult-onset leukodystrophy without amyloid angiopathy (OMIM:621214, 1/1)
- CTCF: CTCF-related neurodevelopmental disorder (OMIM:615502, 4/45)
- CTNNB1: Adrenocortical carcinoma (ORPHA:1501, frequent)
- CTSH: Narcolepsy type 1 (ORPHA:2073, frequent)
- DAO: Amyotrophic lateral sclerosis (ORPHA:803, frequent)
- DCTN1: Perry syndrome (OMIM:168605, 2/6); Amyotrophic lateral sclerosis (ORPHA:803, frequent)
- DCTN4: Cystic fibrosis (ORPHA:586, occasional)
- DDB1: White-Kernohan syndrome (OMIM:619426, 1/8)
- DENND5A: developmental and epileptic encephalopathy, 49 (OMIM:617281, 1/3)
- DEPDC5: Sleep-related hypermotor epilepsy (ORPHA:98784, occasional)
- DISP1: Midline interhemispheric variant of holoprosencephaly (ORPHA:93926, frequent); Lobar holoprosencephaly (ORPHA:93924, frequent); Alobar holoprosencephaly (ORPHA:93925, frequent); 1 more
- DLAT: Pyruvate dehydrogenase E2 deficiency (ORPHA:79244, occasional)
- DLL1: Midline interhemispheric variant of holoprosencephaly (ORPHA:93926, frequent); Lobar holoprosencephaly (ORPHA:93924, frequent); Alobar holoprosencephaly (ORPHA:93925, frequent); 1 more
- DNAJC30: Williams syndrome (ORPHA:904, very frequent)
- DNAJC6: Young-onset Parkinson disease (ORPHA:2828, occasional)
- DNMT3A: Tatton-Brown-Rahman syndrome (ORPHA:404443, occasional)
- DPH1 (diphthamide biosynthesis 1): Craniofacial dysplasia-short stature-ectodermal anomalies-intellectual disability syndrome (ORPHA:459061, occasional)
- DPH2: Craniofacial dysplasia-short stature-ectodermal anomalies-intellectual disability syndrome (ORPHA:459061, occasional)
- DRD2: Myoclonus-dystonia syndrome (ORPHA:36899, frequent)
- DUSP6: Normosmic congenital hypogonadotropic hypogonadism (ORPHA:432, frequent)
- DYRK1A: Intellectual disability syndrome due to a DYRK1A point mutation (ORPHA:464311, frequent); DYRK1A-related intellectual disability syndrome due to 21q22.13q22.2 microdeletion (ORPHA:268261, occasional)
- EBF3: Distal deletion 10q syndrome (ORPHA:96148, very rare)
- EDNRA: Cystic fibrosis (ORPHA:586, occasional)
- EFHC1: Juvenile absence epilepsy (ORPHA:1941, occasional)
- EHMT1: Kleefstra syndrome due to 9q34 microdeletion (ORPHA:96147, occasional); Kleefstra syndrome 1 (OMIM:610253, 26/104)
- EIF2AK1: leukoencephalopathy, motor delay, spasticity, and dysarthria syndrome (OMIM:618878, 1/1)
- EIF4H: Williams syndrome (ORPHA:904, very frequent)
- ELN: Williams syndrome (ORPHA:904, very frequent); Williams-Beuren syndrome (OMIM:194050, 80%)
- EMC10 (ER membrane protein complex subunit 10): neurodevelopmental disorder with dysmorphic facies and variable seizures (OMIM:619264, 2/2)
- EMX2: Normosmic congenital hypogonadotropic hypogonadism (ORPHA:432, frequent)
- EPCAM: Lynch syndrome (ORPHA:144, frequent)
- ERBB4: Amyotrophic lateral sclerosis (ORPHA:803, frequent)
- ESPN: Usher syndrome type 1 (ORPHA:231169, occasional)
- FA2H: Fatty acid hydroxylase-associated neurodegeneration (ORPHA:329308, very rare)
- FAM177A1: neurodevelopmental disorder with white matter abnormalities and gait disturbance (OMIM:621152, 1/3)
- FDXR: multiple mitochondrial dysfunctions syndrome 9B (OMIM:620887, 1/1)
- FEM1B: neurodevelopmental disorder with behavioral, ear, and skeletal abnormalities (OMIM:621263, 1/2)
- FGF13: Genetic epilepsy with febrile seizure plus (ORPHA:36387, very rare)
- FGF17: Normosmic congenital hypogonadotropic hypogonadism (ORPHA:432, frequent)
- FGF8: Midline interhemispheric variant of holoprosencephaly (ORPHA:93926, frequent); Lobar holoprosencephaly (ORPHA:93924, frequent); Alobar holoprosencephaly (ORPHA:93925, frequent); 2 more
- FGFR1: Lobar holoprosencephaly (ORPHA:93924, frequent); Normosmic congenital hypogonadotropic hypogonadism (ORPHA:432, frequent); Semilobar holoprosencephaly (ORPHA:220386, frequent)
- FIG4: Amyotrophic lateral sclerosis (ORPHA:803, frequent)
- FKBP6: Williams syndrome (ORPHA:904, very frequent)
- FLT4: congenital heart defects, multiple types, 7 (OMIM:618780, 4/9)
- FMO3: Severe primary trimethylaminuria (ORPHA:468726, occasional)
- FMR1: fragile X-associated tremor/ataxia syndrome (OMIM:300623); Fragile X-associated tremor/ataxia syndrome (ORPHA:93256, frequent); Fragile X syndrome (ORPHA:908, occasional)
- FOXH1: Midline interhemispheric variant of holoprosencephaly (ORPHA:93926, frequent); Lobar holoprosencephaly (ORPHA:93924, frequent); Alobar holoprosencephaly (ORPHA:93925, frequent); 1 more
- FOXP1: FOXP1 Syndrome (ORPHA:391372, frequent); intellectual disability-severe speech delay-mild dysmorphism syndrome (OMIM:613670, 2/2)
- FRMD5: neurodevelopmental disorder with eye movement abnormalities and ataxia (OMIM:620094, 1/8)
- FRYL: Pan-Chung-Bellen syndrome (OMIM:621049, 1/1)
- FTSJ1: intellectual developmental disorder, X-linked 9 (OMIM:309549, 2/14)
- FUS: Amyotrophic lateral sclerosis (ORPHA:803, frequent)
- FXN: Friedreich ataxia (ORPHA:95, occasional)
- GABRA1: Childhood absence epilepsy (ORPHA:64280, occasional); Dravet syndrome (ORPHA:33069, frequent)
- GABRB3: Childhood absence epilepsy (ORPHA:64280, occasional)
- GABRD: Genetic epilepsy with febrile seizure plus (ORPHA:36387, very rare)
- GABRG2: Childhood absence epilepsy (ORPHA:64280, occasional); Self-limited epilepsy with centrotemporal spikes (ORPHA:1945, occasional); Genetic epilepsy with febrile seizure plus (ORPHA:36387, very rare); 1 more
- GALT: Classic galactosemia (ORPHA:79239, occasional)
- GAS1 (growth arrest specific 1): Midline interhemispheric variant of holoprosencephaly (ORPHA:93926, frequent); Lobar holoprosencephaly (ORPHA:93924, frequent); Alobar holoprosencephaly (ORPHA:93925, frequent); 1 more
- GCH1: Autosomal dominant dopa-responsive dystonia (ORPHA:98808, frequent)
- GCLC: Cystic fibrosis (ORPHA:586, occasional)
- GLA: Fabry disease (ORPHA:324, occasional)
- GLE1: Amyotrophic lateral sclerosis (ORPHA:803, frequent)
- GLI2: Midline interhemispheric variant of holoprosencephaly (ORPHA:93926, frequent); Lobar holoprosencephaly (ORPHA:93924, frequent); Alobar holoprosencephaly (ORPHA:93925, frequent); 1 more
- GLT8D1: Amyotrophic lateral sclerosis (ORPHA:803, frequent)
- GM2A: GM2 gangliosidosis, AB variant (ORPHA:309246, frequent)
- GNA11: Autosomal dominant hypocalcemia (ORPHA:428, very frequent)
- GNAS: Pseudohypoparathyroidism type 1A (ORPHA:79443, occasional); Pseudohypoparathyroidism type 1C (ORPHA:79444, occasional); ACTH-independent macronodular adrenal hyperplasia 1 (OMIM:219080); 1 more
- GNB1: intellectual developmental disorder, autosomal dominant 42 (OMIM:616973, 1/13)
- GNRH1: Normosmic congenital hypogonadotropic hypogonadism (ORPHA:432, frequent)
- GNRHR: Normosmic congenital hypogonadotropic hypogonadism (ORPHA:432, frequent)
- GP1BB: 22q11.2 deletion syndrome (ORPHA:567, frequent)
- GPR101: Acromegaly (ORPHA:963, frequent)
- GRIK2: neurodevelopmental disorder with impaired language and ataxia and with or without seizures (OMIM:619580, 1/11)
- GRIN2A: Self-limited epilepsy with centrotemporal spikes (ORPHA:1945, occasional); Landau-Kleffner syndrome (ORPHA:98818, occasional)
- GRN: Progressive non-fluent aphasia (ORPHA:100070, frequent)
- GSTM3: Cystic fibrosis (ORPHA:586, occasional)
- GTF2I: Williams syndrome (ORPHA:904, very frequent)
- GTF2IRD1: Williams syndrome (ORPHA:904, very frequent)
- GTF2IRD2: Williams syndrome (ORPHA:904, very frequent)
- GUK1: mitochondrial DNA depletion syndrome-21 (OMIM:621071, 1/4)
- H1-4: Rahman syndrome (OMIM:617537, 1/5)
- HARS1: Usher syndrome type 3 (ORPHA:231183, occasional)
- HCN1: Genetic epilepsy with febrile seizure plus (ORPHA:36387, very rare)
- HCRT: Narcolepsy type 1 (ORPHA:2073, frequent)
- HDAC8: Cornelia de Lange syndrome (ORPHA:199, frequent)
- HECTD4: neurodevelopmental disorder with seizures, spasticity, and complete or partial agenesis of the corpus callosum (OMIM:620250, 1/7)
- HEXB: Sandhoff disease, adult form (ORPHA:309169, occasional)
- HFE: Cystic fibrosis (ORPHA:586, occasional)
- HIRA: 22q11.2 deletion syndrome (ORPHA:567, frequent)
- HIVEP2: intellectual developmental disorder, autosomal dominant 43 (OMIM:616977, 1/6)
- HLA-DQA1: celiac disease (OMIM:212750)
- HLA-DQB1: inherited Creutzfeldt-Jakob disease (OMIM:123400); Narcolepsy type 1 (ORPHA:2073, frequent); celiac disease (OMIM:212750)
- HLA-DRB1: Narcolepsy type 1 (ORPHA:2073, frequent)
- HMBS: acute intermittent porphyria (autosomal dominant) (OMIM:176000); Acute intermittent porphyria (ORPHA:79276, occasional)
- HMOX1 (heme oxygenase 1): Cystic fibrosis (ORPHA:586, occasional)
- HNRNPA1: Amyotrophic lateral sclerosis (ORPHA:803, frequent)
- HNRNPH2: intellectual developmental disorder, X-linked, syndromic, Bain type (OMIM:300986, 2/6)
- HS6ST1: Normosmic congenital hypogonadotropic hypogonadism (ORPHA:432, frequent)
- HSPG2: Schwartz-Jampel syndrome (ORPHA:800, occasional)
- HTR2A: obsessive-compulsive disorder (OMIM:164230)
- HTRA1 (HtrA serine peptidase 1): cerebral arteriopathy, autosomal recessive, with subcortical infarcts and leukoencephalopathy 2 (OMIM:600142, 1/1)
- HTRA2: Young-onset Parkinson disease (ORPHA:2828, occasional)
- HTT: Huntington disease (ORPHA:399, frequent)
- IFNG: Tuberous sclerosis complex (ORPHA:805, occasional)
- IFT172 (intraflagellar transport 172): Bardet-Biedl syndrome (ORPHA:110, occasional)
- IFT27: Bardet-Biedl syndrome (ORPHA:110, occasional)
- IFT74: Bardet-Biedl syndrome (ORPHA:110, occasional)
- IGF1R: growth delay due to insulin-like growth factor I resistance (OMIM:270450, 1/4)
- IMPDH2: Autosomal dominant dopa-responsive dystonia (ORPHA:98808, frequent)
- JAM2: Bilateral striopallidodentate calcinosis (ORPHA:1980, frequent)
- JMJD1C: 22q11.2 deletion syndrome (ORPHA:567, frequent)
- JPH3: Huntington disease-like 2 (OMIM:606438)
- JRK (Jrk helix-turn-helix protein): Childhood absence epilepsy (ORPHA:64280, occasional)
- KANSL1 (KAT8 regulatory NSL complex subunit 1): Koolen-de Vries syndrome (OMIM:610443, occasional)
- KCNN2: neurodevelopmental disorder with or without variable movement or behavioral abnormalities (OMIM:619725, 3/10)
- KCNN4: Cystic fibrosis (ORPHA:586, occasional)
- KCNT1: Sleep-related hypermotor epilepsy (ORPHA:98784, occasional)
- KCTD17: myoclonic dystonia 26 (OMIM:616398, 1/8); Myoclonus-dystonia syndrome (ORPHA:36899, frequent)
- KDM6B (lysine demethylase 6B): neurodevelopmental disorder with coarse facies and mild distal skeletal abnormalities (OMIM:618505, 7/7)
- KISS1: Normosmic congenital hypogonadotropic hypogonadism (ORPHA:432, frequent)
- KISS1R: Normosmic congenital hypogonadotropic hypogonadism (ORPHA:432, frequent)
- KMT2A: Wiedemann-Steiner syndrome (ORPHA:319182, frequent)
- KMT2B: Dystonia 28 (ORPHA:589618, occasional)
- KMT2E: O'Donnell-Luria-Rodan syndrome (OMIM:618512)
- KPTN: macrocephaly-developmental delay syndrome (OMIM:615637, 9/11); Macrocephaly-developmental delay syndrome (ORPHA:397612, frequent)
- KRAS: Lynch syndrome (ORPHA:144, frequent)
- LAMP2: Danon disease (ORPHA:34587, occasional)
- LARP7: microcephalic primordial dwarfism, Alazami type (OMIM:615071); Alazami syndrome (ORPHA:319671, frequent)
- LGI3: intellectual developmental disorder with muscle tone abnormalities and distal skeletal defects (OMIM:620007, 1/16)
- LIMK1 (LIM domain kinase 1): Williams syndrome (ORPHA:904, very frequent)
- LRP12: Amyotrophic lateral sclerosis (ORPHA:803, frequent)
- LRRC7: autosomal dominant intellectual developmental disorder 77 (OMIM:621415, 2/2)
- LRRK2: Young-onset Parkinson disease (ORPHA:2828, occasional)
- LSM7: leukodystrophy and cerebellar atrophy (OMIM:621191, 1/1)
- LZTFL1: Bardet-Biedl syndrome (ORPHA:110, occasional)
- MAMLD1: Non-syndromic posterior hypospadias (ORPHA:95706, occasional)
- MAN2B1 (mannosidase alpha class 2B member 1): Alpha-mannosidosis, infantile form (ORPHA:309282, occasional); Alpha-mannosidosis, adult form (ORPHA:309288, occasional)
- MAPK1: Noonan syndrome 13 (OMIM:619087, 1/7)
- MAPT: Progressive supranuclear palsy-predominant parkinsonism syndrome (ORPHA:240085); Progressive non-fluent aphasia (ORPHA:100070, frequent)
- MARK2: autosomal dominant intellectual developmental disorder 76 (OMIM:621285, 1/1)
- MATR3: Amyotrophic lateral sclerosis (ORPHA:803, frequent)
- MAU2: Cornelia de Lange syndrome 7 (OMIM:621570, 1/1); Cornelia de Lange syndrome (ORPHA:199, frequent)
- MBD5: intellectual developmental disorder, autosomal dominant 1 (OMIM:156200, 1/2)
- MECP2: intellectual developmental disorder, X-linked, syndromic, Lubs type (OMIM:300260, 6/9)
- MED12L: Nizon-Isidor syndrome (OMIM:618872, 2/7)
- MED16: Guillouet-Gordon syndrome (OMIM:621220, 1/1)
- MEFV: Familial Mediterranean fever (ORPHA:342, occasional)
- MEN1: Insulinoma (ORPHA:97279, occasional)
- METTL27: Williams syndrome (ORPHA:904, very frequent)
- MIF: Cystic fibrosis (ORPHA:586, occasional)
- MIR17HG (miR-17-92a-1 cluster host gene): Feingold syndrome type 2 (ORPHA:391646, occasional)
- MKKS: Bardet-Biedl syndrome (ORPHA:110, occasional)
- MKS1: Bardet-Biedl syndrome (ORPHA:110, occasional)
- MLH1: Lynch syndrome (ORPHA:144, frequent)
- MLXIPL: Williams-Beuren syndrome (OMIM:194050, 80%)
- MMP1: Autosomal recessive generalized dystrophic epidermolysis bullosa, severe form (ORPHA:79408, frequent)
- MOG: Narcolepsy type 1 (ORPHA:2073, frequent)
- MSH2: Lynch syndrome (ORPHA:144, frequent)
- MSH6: Lynch syndrome (ORPHA:144, frequent)
- MSL2: Karayol-Borroto-Haghshenas neurodevelopmental syndrome (OMIM:620985, 3/5)
- MSTO1: mitochondrial myopathy-cerebellar ataxia-pigmentary retinopathy syndrome (OMIM:617675); Mitochondrial myopathy-cerebellar ataxia-pigmentary retinopathy syndrome (ORPHA:502423, frequent)
- MT-CO1: MELAS (ORPHA:550, frequent)
- MT-CO2: MELAS (ORPHA:550, frequent)
- MT-CO3: MELAS (ORPHA:550, frequent)
- MT-ND1: MELAS (ORPHA:550, frequent)
- MT-ND4: MELAS (ORPHA:550, frequent)
- MT-ND5: MELAS (ORPHA:550, frequent)
- MT-ND6: MELAS (ORPHA:550, frequent)
- MT-TF: MELAS (ORPHA:550, frequent)
- MT-TH: MELAS (ORPHA:550, frequent)
- MT-TL1: MELAS (ORPHA:550, frequent)
- MT-TQ: MELAS (ORPHA:550, frequent)
- MT-TS1 (mitochondrially encoded tRNA serine 1 (UCN)): MELAS (ORPHA:550, frequent)
- MT-TS2: MELAS (ORPHA:550, frequent); Usher syndrome type 3 (ORPHA:231183, occasional)
- MT-TW: MELAS (ORPHA:550, frequent)
- MUTYH (mutY DNA glycosylase): Familial colorectal cancer Type X (ORPHA:440437, frequent)
- MYO7A: Usher syndrome type 2 (ORPHA:231178, occasional); Usher syndrome type 1 (ORPHA:231169, occasional)
